Atropa belladonna: curated Gene Ontology annotations
Source: UniProt-GOA
Evidence codes: IDA direct assay; IMP mutant phenotype; ISS sequence or structural similarity

2-oxoglutarate metabolic process (biological process, GO:0006103)
- H6H (Hyoscyamine 6-beta-hydroxylase): involved in, IDA PMID:39172701

L-phenylalanine catabolic process (biological process, GO:0006559)
- PPAR (Phenylpyruvate reductase): involved in, IDA PMID:30511859; involved in, IMP PMID:30511859

scopolamine biosynthetic process (biological process, GO:1900991)
- ArAT4 (Aromatic amino acid aminotransferase 4): acts upstream of or within positive effect, IMP PMID:25228340
- H6H: involved in, IDA PMID:39172701; acts upstream of or within positive effect, IDA PMID:22305072

secondary metabolite biosynthetic process (biological process, GO:0044550)
- UGT1 (Phenyllactate UDP-glucosyltransferase 1): involved in, IDA PMID:31705812; involved in, IMP PMID:31705812

succinate metabolic process (biological process, GO:0006105)
- H6H: involved in, IDA PMID:39172701

tropane alkaloid biosynthetic process (biological process, GO:0009710)
- ArAT4: acts upstream of or within positive effect, IMP PMID:25228340
- PPAR: acts upstream of or within positive effect, IMP PMID:30511859
- CYP80F1 (Littorine mutase/monooxygenase): involved in, ISS
- UGT1: acts upstream of or within positive effect, IMP PMID:31705812
- OGAS (3-oxoglutarate synthase): involved in, IDA PMID:31492848; involved in, IDA PMID:30538251; involved in, IMP PMID:30538251
- PMT1 (Putrescine N-methyltransferase 1): involved in, ISS
- CYP82M3 (Tropinone synthase): involved in, IDA PMID:37068250; involved in, IDA PMID:30538251; involved in, IMP PMID:30538251
- PMT2 (Putrescine N-methyltransferase 2): involved in, ISS
- LS (Littorine synthase): involved in, IDA PMID:31705812; involved in, IMP PMID:31705812

6-beta-hydroxyhyoscyamine epoxidase activity (molecular function, GO:0047594)
- H6H: enables, IDA PMID:39172701

L-phenylalanine:2-oxoglutarate transaminase activity (molecular function, GO:0080130)
- ArAT4: enables, IDA PMID:25228340; enables, IMP PMID:25228340

acyltransferase activity, transferring groups other than amino-acyl groups (molecular function, GO:0016747)
- LS: enables, IDA PMID:31705812; enables, IMP PMID:31705812

glucosyltransferase activity (molecular function, GO:0046527)
- UGT1: enables, IDA PMID:31705812; enables, IMP PMID:31705812

hyoscyamine (6S)-dioxygenase activity (molecular function, GO:0047998)
- H6H: enables, IDA PMID:39172701

identical protein binding (molecular function, GO:0042802)
- OGAS: enables, ISS

iron ion binding (molecular function, GO:0005506)
- H6H: enables, IDA PMID:39172701

monooxygenase activity (molecular function, GO:0004497)
- CYP80F1: enables, ISS
- CYP82M3: enables, IDA PMID:37068250; enables, IDA PMID:30538251; enables, IMP PMID:30538251

oxidoreductase activity, acting on the CH-OH group of donors, NAD or NADP as acceptor (molecular function, GO:0016616)
- PPAR: enables, IDA PMID:30511859

oxidoreductase activity, acting on the aldehyde or oxo group of donors, iron-sulfur protein as acceptor (molecular function, GO:0016625)
- OGAS: enables, IDA PMID:31492848; enables, ISS

phenyllactate dehydrogenase (NAD+) activity (molecular function, GO:0097256)
- PPAR: enables, IDA PMID:30511859; enables, IMP PMID:30511859

polyketide synthase activity (molecular function, GO:0016218)
- OGAS: enables, IDA PMID:30538251

protein homodimerization activity (molecular function, GO:0042803)
- OGAS: enables, ISS

putrescine N-methyltransferase activity (molecular function, GO:0030750)
- PMT1: enables, ISS
- PMT2: enables, ISS
